Organism: Homo sapiens
Source: DSigDB
Evidence: approved drug, ChEMBL activity

Targets (2):
- PPARG (peroxisome proliferator activated receptor gamma): Potency 39810.7 nM
- THRB (thyroid hormone receptor beta): Potency 28183.8 nM

Compound: spironolactone
